Compound: NA+
Species: Homo sapiens
Database: DGIdb

Targets (4):
- KCNJ5 (potassium inwardly rectifying channel subfamily J member 5): activator; GuideToPharmacology
- KCNJ6 (potassium inwardly rectifying channel subfamily J member 6): activator; GuideToPharmacology
- TRPM3 (transient receptor potential cation channel subfamily M member 3): blocker; GuideToPharmacology
- KCNJ3 (potassium inwardly rectifying channel subfamily J member 3): activator; GuideToPharmacology
